Organism: Schizosaccharomyces pombe
Source: PomBase single-locus phenotype annotations

Genes whose perturbation gives this phenotype (5):
- cdc2 (cyclin-dependent protein kinase Cdk1/Cdc2): cdc2-Y15F (amino_acid_mutation, Not assayed or wild type, Other) PMID:17804800
- mek1 (meiosis-specific serine/threonine protein kinase): mek1-T15A (amino_acid_mutation, Not assayed or wild type, Flow cytometry data) PMID:21084840; mek1-FHAD (partial_amino_acid_deletion, Not assayed or wild type, Flow cytometry data) PMID:21084840
- cig2 (G1/S-specific B-type cyclin Cig2): cig2delta (deletion, Flow cytometry data) PMID:30640914
- rep2 (transcriptional activator MBF subunit Rep2): rep2+ (wild_type, Overexpression, Flow cytometry data) PMID:14648198
- rep1 (MBF transcription factor activator Rep1): rep1+ (wild_type, Overexpression, Flow cytometry data) PMID:14648198; rec16-125 (unknown, Not assayed or wild type, Flow cytometry data) PMID:9136000

Phenotype: delayed onset of premeiotic DNA replication
A cellular process phenotype in which premeiotic DNA replication begins later than normal.
Identifier: FYPO:0004628
Synonyms: delayed premeiotic DNA replication
Parent terms: is a abnormal premeiotic DNA replication
